Organism: Danio rerio
Source: Gene Ontology annotations
Aspect: molecular function
Evidence codes: IBA biological aspect of ancestor; IEA electronic annotation; ISS sequence or structural similarity

Genes annotated directly (2):
- dpydb: enables, IEA; ISS; IBA
- dpyda: enables, IEA

GO term: dihydropyrimidine dehydrogenase (NADP+) activity
Catalysis of the reaction: 5,6-dihydrouracil + NADP+ = uracil + NADPH + H+.
Identifier: GO:0017113
Synonyms: dihydropyrimidine dehydrogenase activity
Parent terms: is a oxidoreductase activity, acting on the CH-CH group of donors, NAD or NADP as acceptor
